Organism: Rattus norvegicus
Source: Gene Ontology annotations
Aspect: molecular function
Evidence codes: IEA electronic annotation; ISO sequence orthology; ISS sequence or structural similarity

Genes annotated directly (1):
- Noct (nocturnin): enables, ISS; IEA; ISO

GO term: NADP phosphatase activity
Catalysis of the reaction: H2O + NADP+ = NAD+ + phosphate.
Identifier: GO:0019178
Parent terms: is a phosphatase activity
